Arthritis (part 2 of 2)
Homo sapiens, Harmonizome dataset DISEASES Text-mining Gene-Disease Association Evidence Scores 2025

Arthritis (from Greek arthro-, joint + -itis, inflammation; plural: arthritides) is a form of joint disorder that involves inflammation of one or more joints. (Experimental Factor Ontology, EFO_0005856)

Set type: disease
Association: gene-disease associations from automated text-mining of biomedical literature
Measurement: association by text-mining

Genes, continued:
RPS6KA5, SDF4, PLXNB1, CACNA1A, CACNA1C, H2BC9, LGR4, CD300A, BTN1A1, LTBP3, ALKBH5, SEC61A1, TNFRSF10D, RNASE1, WNT7A, SLC29A1, GART, SDC2, RSPO1, CDKN2B, CLEC3B, CRHR2, FOXP2, THBS3, USP7,
MLXIPL, PDCD5, CMPK2, XPO1, DR1, TCL1A, GDA, CDSN, RACK1, MZB1, CCL14, GPR4, HPSE, KCNMA1, TNFRSF10C, SDHA, KLF6, NF1, FZD5, SLIT3, TAF8, EFNB1, EPHA1, COL6A2, GRK6,
APOD, CRLF1, LAIR2, UBE2V1, ACACA, NRP2, FLNB, GRIN2A, PLD2, KRT19, GZMH, CHEK1, SCGB1A1, ASGR1, PDE7A, ITGB5, TMPO, FGL2, SIGMAR1, TRPM3, BCAS3, SLC39A14, ESM1, UBTF, PLSCR1,
CD8B, VCP, HBD, SUCLG2, CCND2, MXRA8, GHSR, NTS, HAO1, BCL2L2, ZBP1, ABCG8, CTHRC1, CORT, NR1I3, SYP, CENPV, SUPT3H, GLI2, APLNR, SIAE, VKORC1, STEAP4, TXNDC5, NAPEPLD,
LAMP3, CACNA1B, ERBB4, CSN3, PRDX3, H2BC11, PDK1, DUSP10, KLB, GDPD3, GP9, ASPG, PROC, DUS4L, GREM2, APEX1, P2RY4, H2BC3, HNRNPA1, CYSLTR2, GGPS1, KRT5, TAX1BP1, RPS6KA2, CITED2,
RECK, CHEK2, SCARF1, FUS, FZD4, RYR2, GPR84, CHST3, GPC1, SIGLEC10, CREG1, GDF10, METAP2, DUSP22, RNASEH2B, F13A1, CDKAL1, EPHB2, H2BC13, DSPP, SP6, COL15A1, SOX11, MPST, ZMPSTE24,
H2BC1, GCH1, RET, ANTXR2, SNORC, KCNA1, MT2A, WTAP, IL31RA, HNRNPL, APOC1, A1BG, APOA4, GDPD1, BPIFA2, MTF1, NFIA, SPDL1, SLC29A3, SLC1A5, TIPE2, FUT8, NLRP10, SLC15A1, OPTN,
NOX5, SHMT2, SMPD2, GNS, NFATC4, PRKD2, EDIL3, CD14, H2BC17, SOS1, BIN1, EGLN3, CD101, ADAM33, ISG20, BAK1, SLC1A2, MNDA, RAD51, RB1, FOXA2, GGCX, H2BC18, CTSZ, ABCB4,
FADS1, SLC16A1, RYR1, RAB4A, GPR35, RASGRP4, ADAMDEC1, DHX9, PLP1, C2, XRCC6, MAP4K4, BTN3A2, MYH9, CTSV, KLK11, KRT17, BANF1, EPSTI1, ATG4B, UBE2K, GPR132, IQGAP1, VSTM1, CD53,
NLRC3, GSDMC, GPR68, KRT76, LILRA4, COG5, CALM1, FADS2, RHAG, RBL2, GAD1, NPSR1, H2BC14, HTR1B, NUPR1, LPAR2, SCN3A, SLC44A4, RTN4IP1, PLA2G5, WNT2, GNA13, NUCB1, SARM1, LRPAP1,
ANGPTL3, TAC3, ACO2, ITPKC, TOR1B, CD151, DPP7, H2BC12, CALCOCO2, KLF5, PRNP, ENPP3, HBA2, H2BW2, NPHS2, CHID1, SERPINA5, PRDX6, SIGLEC8, DYRK1A, FOXC1, FIS1, FSCN1, SLC16A4, ABCB11,
NEDD4, MICA, TOP2A, PER3, GPR22, SERPIND1, MC5R, CYP11A1, FMR1, EGLN2, VSIR, CYP2A6, HMOX2, FSTL3, IARS1, H2BW1, B3GAT2, RWDD2B, FUT1, CA7, HIVEP3, SMARCA4, MAPKAPK5, PRKD3, MGAT5,
PIK3R2, NUDT15, TPM3, SATB1, IGLL1, LIN28A, ROR2, GHRH, ZNF569, FBXW7, CALCB, UGT1A9, SLCO1B3, P2RY1, CLEC3A, CUL1, NOX3, TBXAS1, NPC1L1, UCN, MDFIC, SLC22A1, ZBTB7B, KLRC4, RRM2,
IREB2, ADAM28, TSSK1B, CA14, TNFAIP2, ANXA11, ANO6, HDGF, PLA2G4D, PTGER2, RHBDF1, DHCR7, SOCS5, RARS1, RARG, TRAF4, PTGFR, CLDN3, BMI1, DUSP4, TRIM5, FDFT1, DRD1, RPL23A, CACNA1H,
AFDN, GPR119, CHD4, BRCA2, ZNF501, HSPA9, EEF1A2, NCOA3, CA5B, IL12B, WT1, GGT1, G3BP1, ITIH3, SMOC2, ITGAD, ZNF629, AQP7, AOC1, TOMM20, SLC26A5, ADCY4, CHKA, SKP1, DEF6,
PDE3B, COLGALT2, SIK1, LIPC, FGG, PRSS2, A1CF, TGM1, ZNF763, KHSRP, METRNL, ACTG1, ZNF436, PROK2, RGS10, BTN2A1, LYZL1, ZNF518B, CNTNAP2, GRIA1, CLEC11A, ULBP3, LOXL3, PLXNA1, ZNF44,
PLIN2, PCK1, TRIM31, RUBCN, ARTN, ALDH1A1, RNF114, MEF2A, BTN3A1, MYLK, PDE3A, KREMEN1, EHMT2, SFRP5, COMMD3-BMI1, PTBP1, PAPSS2, BCAR1, USP14, FUT7, PARP9, MXRA5, GPKOW, CST4, SHMT1,
ASAH1, MTHFD1, BRD3, FZD2, ADH1B, IARS2, NRG1, PRMT5, IL11RA, IFI30, SCD5, RPL32, SMPD3, BTN2A2, LPAR3, CSTA, UBC, PKN2, HRH3, MAP3K13, LPO, PITX1, GCAT, CLEC2D, CUBN,
RALGAPA1, POLR2A, ESCO2, EFNA5, PRRC2A, CPN1, NCK1, OGG1, ACSL1, HEXD, PDX1, LALBA, TET3, SCRG1, RGS12, PARN, MAP3K20, NAT2, GLI3, KCNQ1, CLDN11, NPAS2, MTRR, SPNS2, MYOCD,
KCNA4, NPS, NUMBL, CLEC4M, PIK3R5, DDAH1, PNMA2, SLC5A1, ABCC8, PDCD6IP, GTF2I, FKBP4, ITGA3, THRA, MKI67, PGLYRP4, THSD7A, CNTN1, KIF5A, NLRP4, OXTR, TMEM176B, PIP4K2C, EFEMP2, MC2R,
CPB1, PDE6B, SNRPA, BLVRA, MCU, PRLR, IGF2R, SLC6A20, AZGP1, ENPEP, SNRPD1, ELAVL3, PIAS1, KLF10, ITGA9, ERF, EMP1, KRT8, PAX6, SHC2, SEMA3B, TUBB2A, CD300LF, MAP3K14, AHRR,
SULF1, LCP1, LIMK1, TRPC3, COX4I1, TFF3, CNIH2, CDH13, STAG1, S100A7A, MYL2, CHD3, SEMA3F, TRIM22, PHRF1, MARCHF7, ZBTB46, LILRA1, PTPRN2, LNPEP, HERC5, LGR6, PTMA, PTPRJ, TIAL1,
FERMT3, PLCL1, F11, RGS18, DDAH2, GRK5, SMO, ZPBP2, CFHR5, PLTP, CA13, EFNA2, CD164, CES1, STMN1, MBTPS1, IL1RAPL1, PRKCE, ENDOG, APRT, FOXO6, INHBB, BID, PDE4C, FOXN1,
RELN, PTPRZ1, TRH, ABCC3, VAV2, PDGFD, RTN4R, OXCT1, C9, EXT2, TCF15, GNAS, GLIS3, UBE2S, SLC12A1, SLC12A2, MRTFA, SECISBP2L, CSPG4, PRMT1, SLC9A3, DDX6, SPTLC3, USF1, DFFB,
JMJD6, NINJ1, YTHDF1, SATB2, NUMB, SUMO2, ADGRB1, GFPT1, MREG, CRBN, PRKCH, SELENOS, PFN3, PLCL2, TBX1, PSMA3, ALOX15B, NKX2-3, CDK7, CYB5A, WARS1, FHL2, SPTLC2, CREB3, HIPK3,
ABCC6, RGMA, PFN4, PIK3R4, FLOT1, LGI1, SOX10, FPR3, GLA, CUX2, RHD, PRKAA1, TRIM32, MAPK6, C4BPA, MFAP5, PGLYRP2, CNOT11, HMBS, KLF9, PIK3R3, SOCS4, DUSP8, IGBP1, GYPC,
TP53BP1, SPTLC1, ALDOA, RRM1, EFNA1, DDX41, ARHGDIA, PSMB4, DCD, SLC47A1, HRK, EN1, AURKA, WNT10A, DEFA4, PRKG2, MAP3K4, SIGLEC5, MFF, HNMT, MAP2K5, PLXNB2, PHLPP1, TNIP2, PLB1,
GLG1, ERCC1, CHRDL2, PKN1, ATP9B, RARB, HSPB8, ANXA3, TJP2, CA8, SEMA5A, PPP1R15A, KLRF1, GFM1, AHCY, PI16, BTN3A3, F5, NCOA1, DGAT1, KMT2A, AIFM2, E2F2, DEFA3, KLK2,
P2RX5, HMGB2, ARID5B, MANF, ASXL1, TICAM2, ADAMTS18, ESRRG, KLF13, CLDN4, MAPKAP1, ESCO1, MAP3K3, CFHR3, TMEM11, ZNF683, CCHCR1, SLC1A3, GPR37, WNT6, RYK, BNIP3L, SLC12A5, ASIC1, DDC,
ART1, ADCY5, NCOA4, DLX3, PGM1, HBA1, YTHDC1, LCE3A, GCGR, C1QBP, SPRED2, UGT2B17, MAP3K11, SHOX, TFDP3, CDC25C, PHOSPHO1, CYP7B1, RHOG, SENP6, TACR2, TNPO3, APOC2, PLOD1, LITAF,
CACNA1E, STIM2, PRPS2, FGFR4, FBLN5, AKR1C3, COLEC11, RPS18, LECT2, PDPK1, MRC2, CPT2, CD37, SIK3, MRE11, TRIM8, SORD, DEPTOR, LCE3D, MSRA, MST1, TPM1, VPREB1, CLTA, JAZF1,
SIRPB1, SLC18A2, GFER, HHIP, TRIM28, SULT1A1, CRYAB, PYGL, DBH, MINK1, PTPRB, SORBS1, CRK, LIPG, PIM2, BCL11B, EPHA3, PSAP, CDCP1, GABARAP, PLEC, CXCL17, IL40, PYGM, GJB6,
CTSA, KLK6, PGK2, GALP, IDUA, IL1RAPL2, GNG8, UVRAG, IFIT5, CENPA, UFSP2, SKP2, IRX3, LATS1, NQO2, COL16A1, YARS1, CEMIP2, SLCO2B1, MAP3K12, SLC44A2, PPM1A, SOCS7, PRXL2A, CSNK1A1,
LOXL1, CDX2, FANCB, LRP4, APC, SETD1A, NRF1, FYB1, BECN2, MARCKS, ABCA7, GATA6, TMPRSS6, PAH, RGS4, HTR2C, SGTB, UGT1A3, AKT1S1, TOP1MT, CARM1, CLPP, BMP2K, ANK3, PLPP3,
CDC37, LSP1, NIPAL1, PLXND1, PODXL, TNKS, BTC, IFITM2, ARF1, PRKCG, BCKDHA, SOS2, WDR5, PMCH, HLX, SLC6A13, EXOSC9, VLDLR, CHD7, FGL1, PPP2CA, C8A, HNRNPK, KCNK3, TBXT,
METRN, FLNC, UBE2I, TRPC4, SEMA3E, MSMB, SLC22A2, GRB10, MAP4K2, STEAP3, KLF15, RASA4, SPAG16, RPS19, TOX, KRT7, SECISBP2, PMVK, ASIC4, ATP7B, PLD3, SCN5A, CARTPT, COL6A5, DLL3,
PCK2, ANO1, SFTPA2, HDAC10, KCNA6, GRIP1, UBD, PAPPA2, ECSIT, DLK1, UGT2B4, SYN1, HYAL4, ZPR1, HEY2, CD2AP, PPP1R14A, UBE2G1, DAPK1, CKLF, CEP70, B3GNT2, KCNB1, CTCFL, HRG,
PPA1, RGS13, AGO1, TUB, ZNF77, AQP2, RFX1, HTR2B, SULT1C4, AMPH, SULT1B1, GCKR, OLFM4, CALM2, UGT2B15, RBX1, ITIH2, MMP20, XAF1, MVD, DYSF, TRIM38, XRCC5, DCT, CTSE,
NPC1, KCNA5, BRDT, APOA5, ADAMTSL2, IDE, GRK4, RGS16, TRPM2, HBZ, ASTN2, NID2, CALB1, RTEL1, B3GALNT1, TRPS1, ULBP2, ST3GAL4, EPHA4, CEBPE, PPY, ATG10, SPINK5, SLC9A1, GNPTAB,
INSIG1, OPRD1, TBX5, SIGLEC14, ITGB8, CHSY1, BTNL9, FAM107B, SRXN1, DOK2, IFIT1B, TECR, SERPINB9, GLO1, P2RX6, HVCN1, SLIT1, CUL5, ARSL, DOCK1, CTBP1, HMGA1, NR1D2, ADAM19, FZD8,
FGF19, SLC20A1, LBH, YARS2, SIGLEC6, MFSD2B, THRB, RGS2, MYL9, CDA, HNF4G, SEMA3G, TCF20, ACTN3, SIGLEC15, DSP, TMEM154, PRDX4, NMU, SLC34A1, CD96, TIPARP, KCNK6, AURKB, ASCL2,
EIF4G1, NCSTN, CORO1A, GJB2, CLDN8, RASGRP3, PAPPA, SERP1, CD109, UGCG, LY86, MAP2, ERMAP, KLF3, PKD1, UBE2D3, SNAP23, MLST8, SOX3, SNRPN, ACSS2, SETBP1, DEXI, YWHAE, TNRC6A,
MYCN, TWIST2, TERF1, CDC25A, MAP4K3, PLXNA2, PLK4, SLC2A12, CYP51A1, PRG2, SNAP25, FABP3, NEU1, CCND3, PEG10, CSGALNACT1, TBKBP1, MARK2, ANXA4, CCNE1, EDAR, L1CAM, RBM45, PPP1CB, YDJC,
AVIL, CREB5, TIAM1, ULBP1, GTPBP4, NPY2R, HK1, XCL2, PML, FABP1, SRSF2, PNPLA3, FOXC2, CTSW, CAMK2A, PVALB, RPS6KA4, C9orf72, TMEM171, NDUFAB1, HSPA6, NCOA2, KCNK5, SIK2, ARID3A,
C12orf57, KMO, ACAT1, MS4A4A, BTNL8, GPR17, S100A13, DUT, DEGS1, LAMB1, FOXF1, SCN8A, DPEP1, GLT8D1, LILRA5, PTPRS, CNTFR, GOLGA2, POU2F3, H1-5, MYF6, CHMP2A, PLA2G6, WWP1, UBE2D1,
LRRC8A, PLCB2, CHRM3, EFS, EXO1, RNH1, TALDO1, RCVRN, TAT, WNT2B, FZD6, FZD9, PLS3, VAMP8, SUV39H1, ELOVL5, AOAH, NMUR1, ATG101, NUDT10, SENP1, TOB1, PCOLCE, PC, GADD45G,
NRIP1, SLAMF8, HMGCS1, BTNL3, CLK2, GPSM3, PAF1, ENO3, EDN3, SWAP70, SETD7, AFM, SCN1A, MAP2K2, PSENEN, PKNOX1, FEN1, UBE3A, UCHL5, FBXO3, OAT, ELOVL2, H1-1, ADRA2A, G0S2,
LPAR4, HOXB8, NPIPA1, STX1A, UGT2B11, UMPS, BHLHE41, RSBN1, TFDP1, GSTO1, IRX6, TRIB1, KCNJ2, FOXA1, ST3GAL1, LAMA4, UGT2B10, CYP26A1, SIGLEC7, DNM2, CNOT1, STAMBP, ECE1, SPON1, SLC30A1,
SOCS6, TUBA4A, MUC4, ITSN1, MST1R, PFKFB4, FBXO8, PAX1, DDX3X, RFX5, NEDD4L, SEMA6D, SMN1, RTL10, PIR, KRT15, LPAR6, LPAR5, CLNK, PFKFB1, EIF4G2, ARMS2, CYP21A2, UHRF1, BAMBI,
PLA2G15, PLXNA4, STAR, PEBP1, GAB2, WARS2, SDCBP2, AANAT, PCLAF, SLC29A2, SULT1C3, ICA1, SHLD2, NAT9, DSC3, ARL15, PYGB, DPYSL2, DNAJB11, MAN2C1, HNRNPU, TRPM4, ADRA1D, SLIT2, FXYD2,
LGALS2, TRIM46, COL4A5, EIF4A1, UGT2B28, TBX4, RAB27B, CAV3, TMPRSS15, RC3H2, SH3PXD2A, ITGB4, MT1G, CBR1, UCP3, UGT1A5, ANGPTL1, MSRB1, GRM2, TP53INP1, SLC28A2, KREMEN2, WASL, CTAG1B, NR2F2,
GRPR, CAP1, MCOLN1, PROX1, SYNPO, SGPL1, HIPK2, CSTB, TAL1, LIPA, UNG, UGT2A3, PLCB3, S100G, RPS9, KPNA4, MSLN, APLP1, TRIB3, LGALS7, LGALS7B, CNTN5, ACTN4, UTRN, NTRK3,
UNK, CYB5B, LRP8, RAP1A, TFAP2A, CACNA1F, PRB1, MRPL58, GIT2, VAMP3, CRISP3, ABCC5, MIER1, PTPRA, UBE2Q2, ACTN1, GALNS, ALKBH1, HYOU1, RSPO3, KERA, MYH2, GBP4, HSPA1L, NAGA,
EFNA3, ERRFI1, PLA2G2E, TKT, SEMA6A, WIPF1, OPTC, JPH2, SLC6A2, LAMA2, CEACAM6, DBR1, PRR5L, TUBB3, ZNF740, NFE2L1, BCAP29, IRF6, SLC25A1, UNC5B, TNKS2, DVL2, RGN, PGGT1B, LAMC2,
PLEKHO1, GGTLC3, FBXO21, LOC112694756, SLC38A5, ETV4, PZP, TAGLN2, RNGTT, CTSF, HAAO, PAK1, HTRA4, MTX1, CERK, HSF1, JAM2, JDP2, UGT2A2, TMEM119, ADCY8, IFITM5, CST7, NEFH, BCAT1,
TIMMDC1, GANAB, DNER, TGFB1I1, CLIC6, ADAM22, ARSB, WIPI2, RAET1L, PTTG1, ADGRG1, MTHFD2, SKAP2, ABCA3, TCL1B, ABCF1, OSTM1, CD99, RPL19, DPP10, CDKN1C, AVPR2, PYCR1, ATP5PO, RREB1,
ATP2A2, MFAP4, TUBA3D, PLD1, POLI, DLD, SUOX, TPT1, DAG1, VHL, CHRM2, MMP27, PLCB1, MPEG1, ROBO1, IL4I1, RASSF5, ZNF711, MRGPRD, HES1, SLC38A3, ABHD6, E2F3, ADCY9, JMJD1C,
ESX1, PAX3, CPT1B, ADGRE1, SH3BP5, SPRY2, MAP3K2, TREML1, FBLN2, CNN2, VPS4A, RPS27A, CDO1, MT1X, GRM1, IMMT, PELI3, CLIC5, YTHDF3, ADGRL3, FCHSD2, C8G, SOX13, SPRY1, RASGRP2,
SLC6A11, OTUD7B, PKD2, PSAT1, USP15, PDHB, UFM1, DDX39B, PSMA6, MSX1, LMX1B, ADCY3, RPL4, TNN, BUB1B, NKX2-1, ID4, SERPINB4, DCK, RBFOX1, ALAD, WNT8A, S100A2, EIF4A2, ADSL,
TRPM6, PICALM, LRRC15, CYS1, PFKP, GALNT3, ARPC1B, COLEC12, MARCHF8, FERMT2, ZC3HC1, SYNCRIP, RNF125, CNN1, CMIP, IGF2BP2, STAP2, ITGA11, NONO, AMBRA1, MYOC, NLRP9, FLII, FBXL2, SERPINA7,
DUSP3, BCL11A, SERPINB3, SLCO1C1, LPIN1, MCHR1, RGCC, LAYN, KIF21B, CHRM1, USP25, TTC7A, NECTIN1, CD300LB, COL13A1, ATP5F1B, TAGLN3, DACT1, PTPN7, CNIH4, PJVK, DCX, SETD2, SYNE1, TRIM45,
BAD, POMP, USP2, NEIL2, ULK2, SLC37A4, RBM15, PGC, CCL28, NBR1, NDFIP1, RHOH, CD2BP2, PELI2, CRTAM, PDK2, RPS29, TRPM5, PFKFB2, TWSG1, CD99L2, SLC47A2, FZD7, STAC, HNRNPAB,
SULF2, MYO9B, RTP4, TBC1D4, PGLYRP3, PPID, MYCBP2, AKAP5, ANGPT4, SCARA5, NCAN, SH2D1B, FZD3, ANK2, CRYGC, ALYREF, EFNA4, TMPRSS11D, KDM3A, AIFM1, HBP1, NPEPPS, PNPT1, CCNT1, SLC10A1,
KRTAP1-3, QPCT, YWHAG, CAMK2D, BAG1, ATF1, RNF11, PRKAG2, TENT5A, GPC3, DCP2, FSHR, HMGCS2, PIGA, CLC, ALDH1A3, MAFK, PLK3, SP140, HMGB3, DNAJB9, RAD50, PCSK1N, RPSA, RPS26,
DRD3, CHM, SNX10, LDHC, ENGASE, SFTPB, TOM1, POU2F1, MARK4, DENND1B, CTNND1, CYP2J2, SPON2, TREML4, VAMP7, PGAM5, ZYX, PHTF1, MYDGF, ISL1, CUX1, TRIM27, DISC1, SLC34A3, TREML2,
MGMT, KCNIP4, NPR1, GUK1, GSTA1, MGME1, HHEX, STX17, BABAM2, ADCY6, KLK5, EPGN, RND3, CYBRD1, DPYD, EPB41, SOX8, TGIF1, AFF2, MUC16, GATM, SPR, BMP8B, MTTP, GJB1,
MPC1, TAAR1, HOPX, SRP54, IGF2BP1, RPE65, PGA5, GFRA3, SLC25A37, SKAP1, CDC20, NARS1, YWHAB, KLK8, RAMP2, AGL, PSME1, DPP6, NFIC, B3GAT3, MAML1, MATN4, RNASE7, ST3GAL6, PPM1D,
SH2D2A, PHF12, BCL2L13, LEMD3, SLC16A7, SRR, H1-2, OGT, COL22A1, TGM6, FILIP1, CLTC, ESS2, RHOC, NME8, ZNF816, ARHGEF7, ARHGEF3, DNMT3L, CYP4F2, RGS5, ALAS2, SLC27A2, DGKA, MMP26,
MBTPS2, ARF3, SLC18A3, CHRNA1, MAT2A, CCNI, SLC20A2, USF2, WIPI1, EDC4, F13B, SULT2A1, IL17REL, ICAM4, SPARCL1, C8B, PHC3, DFFA, PPP1R12C, IRX1, SUZ12, CRTAP, PTPN13, KRTAP1-1, YWHAQ,
ADCY7, RCAN1, PIDD1, SPPL2A, SULT1A4, KRT20, TKFC, RGS19, ADRA1A, NUMA1, HES5, SPINK1, CFHR4, IGFALS, RFX3, CRKL, SLC13A3, HCAR1, PTBP2, RAB7A, TRNT1, PGAM1, NRTN, VDAC2, KLHL42,
TBPL1, CIDEA, NNMT, MAGEA3, OTUD5, SLC17A6, PROK1, DNPEP, EBF3, TRDMT1, ADCYAP1R1, STK39, CLIC1, KCNK4, AMFR, SESN1, IGF2BP3, GABBR2, RTN4, PHF19, TOMM40, CLCN3, UFC1, H2AC1, FCRL6,
ASS1, PRKAA2, HIF1AN, PPA2, VNN1, ESRRB, SORL1, NCR3LG1, PSMB11, POLR1D, RAP2A, COL7A1, ADI1, PLA2G3, SQLE, PIAS4, CSMD1, RRAS, GJA5, CES2, PANX2, DDX3Y, XKR6, PLA2G2F, PTH2R,
CCNB2, HS2ST1, HOXA10, ABL2, KCNK2, COCH, RCOR1, ASZ1, SLC1A1, XRCC1, CAV2, HOXD10, TKTL1, JUNB, GAS1, C6orf15, LCT, AK1, FES, EDEM1, COL4A4, BTG2, RGS7, HOXA9, ATF6B,
DSC2, TCN2, MAP4K1, DBT, GPR101, HSPB6, PIAS2, ETV7, RNF5, GLUD1, DOK3, GSTA4, CIAO1, BMP8A, SLC15A2, CARD10, CREB3L1, SYN3, NLRP5, LRR1, PSME3, APOBEC3G, EFNB3, CMC2, LPXN,
CLCA1, PRODH, POR, NFASC, SLC7A1, BMPER, OTUB1, GNA15, PLGLB1, RPL7, GRIN1, GALNT18, CDC25B, MSH5, MEST, SCN2A, PHLPP2, ATP2B4, MTFP1, PSMD14, PBX1, PSMB5, DAGLA, CTBP2, SYN2,
FUNDC1, MT1A, STEAP1, SLC45A2, COMMD1, ELOB, SH3KBP1, KLK15, DRD4, ACOX3, SSTR2, SOX1, SLC25A19, PABPC1, IFT88, FAF1, NLRP11, SLC39A13, CSN1S1, UBA7, SULT1A3, AP2M1, NEIL1, GRK1, PLEKHM1,
GPLD1, TCN1, NFIX, ITGA8, KLF1, DGAT2, COL8A2, GLCCI1, COTL1, GFPT2, STIP1, FHDC1, DKC1, IL12A, FBLIM1, LAMC1, SMIM10L2A, ZC3H12C, CLPS, RALGDS, ARHGEF2, REEP5, DEAF1, DIO3, RAET1G,
JAML, SLC5A5, SENP3, YTHDC2, LAMTOR5, GOT1, DHRS2, SFMBT1, ADH1A, MEF2D, TRAFD1, RGS21, AIMP1, UFL1, ATP5PF, BHMT, SMPDL3B, ZBTB20, ARAF, CHST13, SLC4A1, EWSR1, PAG1, MAFF, ROS1,
SLC29A4, TAF1, PPP1R12A, DCLRE1C, KSR1, CRTC2, CASP14, PILRA, PSMB1, REG1A, TUBA1A, MUC7, SPINT2, CLEC2B, GRIA2, STK24, RPS2, SLC6A12, NEUROD1, CARD18, SLC12A8, PSMB6, ANAPC5, TP63, MAML3,
MKNK1, GP5, PYHIN1, PHB2, AMBN, TMEM18, OXGR1, SLC7A7, MAS1, WNK1, PRKAB1, CREB3L3, CYP4F3, KIF3A, PLXNC1, LONP1, GNRHR, SLC39A1, FDX1, SYNJ2BP, CTRC, FOXD1, TINF2, KLK7, ACADM,
ABI3BP, PLVAP, FOXD3, RGS14, KPNA2, PGM3, NISCH, TEF, HPR, ITPR2, FAM13A, MAPK4, TMEM131, WRN, GAN, CDK8, TSPAN8, TMBIM4, PARP14, SBNO2, EHD3, NR1H2, IDS, TACR3, SFPQ,
CASZ1, GCNT2, KIR3DL3, CENPF, USP4, SLC4A4, REST, MGST1, TMIGD2, RGS8, NADSYN1, RGS11, PRKAR2B, UTY, LRRC3, KCNJ10, COL5A3, MAFG, SOX17, PDLIM2, MBNL1, RPS3, SULT1E1, PFKL, RAB8A,
SLC16A8, RAP2B, BRCC3, GMPS, ITGB6, BRWD1, MZF1, B3GNT4, STK4, PRTG, SAT1, DHRS11, RCC1, CIB1, SETDB1, FCMR, TUBA1B, LATS2, HSD3B1, RNF41, LAMA3, EHF, GNA11, SLC8A1, USP50,
VEZF1, KCNJ1, DUSP16, NEO1, PGD, TDG, GJC1, PPT1, GALE, TKTL2, COLEC10, PTPRD, ZNF724, GSTA2, EBF2, KCNC1, MYH1, SLC2A10, GCFC2, SOSTDC1, AEBP1, CBX8, PRR9, CHRFAM7A, TNC,
EMB, CHST12, MAML2, KCNS1, CTPS1, PLK2, HERPUD1, PARVB, FECH, ABCA12, RNF39, KDM5D, PLP2, MDM4, USP8, PDE2A, KPNA1, ATF5, GSTM3, CYP11B1, SLC25A18, AP3B1, ALDH3A1, SLC3A1, OLIG2,
MDH2, ZNF410, LRP3, HOXD9, CHRM4, MMP21, NT5C, KCNE1, LYZL6, ZFYVE9, CUL2, PRSS16, RAB34, COL24A1, TUBA1C, PPAT, HOXA2, SGCA, DPYSL5, NT5C2, ARHGEF1, CHST4, GPRC6A, NEDD9, FCAMR,
SELENOK, NDUFA13, CALD1, ETV6, DDOST, NAB1, ERO1A, CPVL, PI15, FH, SIRPG, CTNNA1, RHOQ, SIX1, TAOK1, DEFB104A, PDHA1, R3HCC1L, MARVELD2, TUBB6, PPP3R2, RAET1E, ING4, KDM4B, TMBIM6,
HSD17B1, THOP1, SLC23A1, PON2, BMF, VASH1, PPIC, NPY1R, NRXN2, BIK, HTR3B, LACRT, KDM5B, SLC44A1, GLIS2, SPART, RILPL1, GNE, DIAPH1, TPSB2, HPD, MT1F, CAD, EMC10, CIDEB,
RAP1B, CIDEC, ENHO, NDST1, TMPRSS4, TGM3, RASGRF1, PRSS23, RAB35, ZNF423, TBXA2R, BAG6, CHRDL1, RRAD, TMEM40, C1GALT1, CYBC1, EIF1AY, NOXO1, HM13, AASDH, CPM, SUFU, MANBA, CYGB,
CSNK1E, DRAM1, TMEM176A, HRNR, SFTPA1, SERPINB5, RBM17, RERE, CAVIN2, NEDD8, ADAMTS19, NKTR, TJP3, LMO2, MEOX2, MOCOS, RPS5, MARCHF1, PSMB7, CHST15, AMIGO1, FNDC1, BAG3, WDFY2, NOXA1,
CLEC4G, RPL5, PPP2R3C, QKI, VIRMA, SORCS2, F2RL3, AK2, MS4A6A, UBASH3B, CSNK2A2, ROBO4, NDN, ITGA7, IFNW1, SIAH2, DHH, LCN1, TMEM187, DCLRE1A, LMAN1, SMN2, P3H1, SLC2A6, OPA1,
LST1, AFF1, PERP, NDRG1, U2AF1, SLC23A2, EDN2, GRIK4, LVRN, TAOK3, OSGIN1, C1QTNF9, CHPF, RGS6, KEL, ADRA1B, CSE1L, FBXO6, EGFL6, PLEKHM3, LIM2, TOX2, KCNK18, STAG2, SMOC1,
CCNG1, SIN3A, MUL1, CNP, MAGT1, ACAA2, TFCP2, CNTN2, C1GALT1C1, PAX2, SNRPC, C7, HTR1D, TCF21, CORIN, R3HDM2, HMGN2, MN1, SPATA2, MGAT1, PUM1, HTN3, SARS2, SNRPB, EID1,
SLC13A5, CUL4B, MDC1, CALHM6, HAGH, MAPK15, ORAI3, MLH1, GHITM, NRCAM, DLX2, FOXJ1, TUBB4B, CELF2, UQCRC2, NARS2, GIPR, H4C5, RAD1, ANGPTL7, PTPRE, ABCA4, CDC5L, KIF11, SERPINA10,
SDHAF2, SRPK1, IFRD1, ZC3H13, NME2, DNAJC3, STOM, LRRFIP1, PCYT1A, ATP1A3, PDLIM5, SALL1, TCF12, UPP1, EVPL, DSG2, COX4I2, CDC6, PRKCI, RBMS1, ATP6V1G2, HAND2, CALB2, CEBPG, MATN2,
EXOSC1, TST, ST8SIA2, PTK6, TRIM10, BMERB1, JARID2, PLA1A, FBLN7, SCN4A, ACSL6, ERCC6, PSG5, FAM20C, MECOM, CLPB, PLA2G4C, NDUFAF3, CCNE2, SPRR2B, GBP3, CYTH1, PLAA, NRBP1, TPM4,
SLC6A19, ARHGDIB, SEMA4F, SKIL, SLC25A20, EHD2, GPR39, CPE, TCF19, FUCA1, GGCT, CFHR2, UBAP1
